muscle cell of abdominal 1 ventral oblique muscle 3
Drosophila melanogaster, Alliance of Genome Resources curated wild-type expression

Any muscle cell (FBbt:00005074) that is part of some abdominal 1 ventral oblique muscle 3 (FBbt:00058491).

Identifier: FBbt:00000670
Synonyms: A1 VO3 cell
Parent terms: is a muscle cell of A1-7 ventral oblique muscle 3; is a abdominal 1 ventral oblique muscle cell; part of abdominal 1 ventral oblique muscle 3

Genes expressed here (1):
- Tl (Toll): (embryonic stage, in situ reporter) PMID:1505024
